Organism: Homo sapiens
Source: Alliance of Genome Resources disease annotations
Evidence codes: IAGP association of genotype and phenotype

Associated genes (1):
- SMARCC2 (SWI/SNF related BAF chromatin remodeling complex subunit C2): implicated, IAGP

Disease: Coffin-Siris syndrome 8
A Coffin-Siris syndrome characterized by variable degrees of impaired intellectual development including speech impairment, hypotonia, feeding difficulties, and behavioral abnormalities and variable occurence of other dysmophic features that has material basis in heterozygous mutation in the SMARCC2 gene on chromosome 12q13.
Identifier: DOID:0112367
Synonyms: CSS8; SMARCC2-RELATED BAFOPATHY; SMARCC2-RELATED CONDITION
Parent terms: is a Coffin-Siris syndrome
